# ribonucleotide metabolic process

Organism: Homo sapiens
Source: Harmonizome dataset GO Biological Process Annotations 2015
Set type: biological process

The chemical reactions and pathways involving a ribonucleotide, a compound consisting of ribonucleoside (a base linked to a ribose sugar) esterified with a phosphate group at either the 3' or 5'-hydroxyl group of the sugar. (Gene Ontology, GO_0009259)

Genes (202):
ACACA, ACACB, ACLY, ACOT7, ADCY1, ADCY10, ADCY2, ADCY3, ADCY4, ADCY5, ADCY6, ADCY7, ADCY8, ADCY9, ADCYAP1, ADK, ADM, ADORA2A, ADSL, ADSS1, ADSS2, AK1, AK2, AK3, AK5,
AK9, ALDOA, AMPD1, AMPD2, AMPD3, APRT, AQP1, ATIC, ATP2B2, ATP5F1A, ATP5F1B, ATP5F1C, ATP5F1D, ATP5F1E, ATP5MC1, ATP5MC2, ATP5MC3, ATP5ME, ATP5MF, ATP5MG, ATP5MGL, ATP5PB, ATP5PD, ATP5PF, ATP5PO,
ATP6V0A1, ATP6V0A2, ATP6V0A4, ATP6V1A, ATP6V1B1, ATP6V1B2, ATP7A, BAD, BPNT1, CACNB4, CAD, CALCRL, CHCHD10, CMPK1, COASY, CROT, CTNS, CTPS1, CTPS2, DCAKD, DHODH, DMAC2L, DPYD, ENPP1, ENTPD4,
ENTPD5, FIGNL1, FXN, GART, GMPR2, GMPS, GUCA2B, GUCY1A1, GUCY1A2, GUCY1B1, GUCY2C, GUCY2D, GUCY2F, GUK1, HINT1, HMGCR, HPRT1, HTR2B, HTR2C, IMPDH1, IMPDH2, ITPA, LDHC, MCCC2, MCEE,
MLYCD, MSH2, MT-ATP6, MT-ATP8, MT-CO1, NADK, NDUFS1, NIPSNAP2, NME1, NME3, NME4, NME5, NME6, NME7, NME8, NME9, NPPA, NPPB, NPPC, NPR1, NPR2, NSF, NT5C2, NT5E, NUDT16,
NUDT18, NUDT7, NUDT9, PAICS, PANK1, PANK2, PANK3, PANK4, PAPSS1, PAPSS2, PDE10A, PDE11A, PDE1A, PDE1B, PDE2A, PDE3A, PDE3B, PDE4A, PDE4B, PDE4C, PDE4D, PDE5A, PDE6A, PDE6B, PDE7A,
PDE7B, PDE8A, PDE8B, PFAS, PKLR, PPAT, PPCDC, PPCS, PRKAG2, PRPS2, PRTFDC1, PTH, PTHLH, RAMP2, RFK, RNASEH2B, RORA, RP2, SLC25A13, SLC25A25, SLC26A1, SLC26A2, SLC35B2, SLC35B3, STOML2,
SULT1A1, SULT1A2, SULT1B1, SULT1C2, SULT1C4, SULT1E1, SULT2A1, SULT2B1, SULT4A1, SURF1, TAAR1, TCIRG1, TEFM, TGFB1, UCK1, UCK2, UCKL1, UCN2, UMPS, UPP1, UPP2, UPRT, UQCRB, UQCRC1, UQCRC2,
UQCRH, VPS9D1

Link: http://amigo.geneontology.org/amigo/term/GO:0009259
